Organism: Homo sapiens
Source: DIANA-TarBase v9

Targets supported by CLASH (1):
- CFAP263 (cilia and flagella associated protein 263)

Targets supported by HITS-CLIP (1132):
AACS, AAK1, ABCA12, ABCA3, ABCC1, ABL2, AC090360.1, ACBD7, ACER3, ACOT8, ACTG1, ACTL6A, ACTN1, ADAT1, ADD3, ADGRL1, ADGRV1, ADI1, AFDN, AGGF1, AGPAT5, AHCYL1, AKAP10, AKAP13, AKAP7,
AKR1B1, ALCAM, ALDH1B1, ALG9, ANAPC2, ANGPT2, ANKHD1, ANKHD1-EIF4EBP3, ANKMY2, ANKRD11, ANKRD12, ANKRD28, ANKRD34C, ANKRD6, ANP32A, ANXA5, AP1G2, AP1M1, AP3B1, AP3M1, AP4B1, APH1B, APLP1, APP, APPBP2,
ARF1, ARF3, ARF4, ARGLU1, ARHGAP1, ARHGAP18, ARHGAP21, ARHGEF12, ARID1A, ARID4B, ARL1, ARL3, ARL6IP1, ARL8B, ARMC9, ARNT, ARPC1A, ARPC4, ARPC4-TTLL3, ASAP1, ASF1A, ASH1L, ASTN1, ASXL2, ATAD2,
ATF3, ATG101, ATP11B, ATP1A1, ATP2B4, ATP5F1A, ATP6V1G2-DDX39B, ATP8A1, ATRN, ATRNL1, ATXN1L, ATXN7L3B, B2M, BAG2, BAMBI, BAZ1B, BAZ2B, BCAN, BCCIP, BCL7A, BCLAF1, BICD2, BICRA, BIRC2, BIRC6,
BLMH, BLOC1S5-TXNDC5, BLTP1, BLTP2, BLTP3A, BPGM, BPTF, BRCA1, BRD2, BRIP1, BUB1, C9orf78, CAB39, CAB39L, CABIN1, CAD, CADPS2, CALB2, CALHM5, CALM1, CAMKV, CAND1, CAP1, CAPN3, CAPZA2,
CASC3, CASP6, CBFA2T2, CBX3, CCDC112, CCDC186, CCDC28A, CCDC66, CCDC88A, CCT2, CDC16, CDC27, CDC42BPA, CDC5L, CDH11, CDK1, CDK13, CDK19, CDK2AP1, CELF2, CEMIP2, CENPF, CEP112, CEP135, CEP350,
CEP55, CEPT1, CHD2, CHD4, CHIC2, CHMP7, CHN1, CHPT1, CHSY3, CHTF18, CHTF8, CHURC1-FNTB, CIAO2A, CLASP1, CLCN7, CLIC1, CLIP1, CLIP4, CLPX, CLTC, CMC2, CMTR2, CNDP2, CNNM4, CNOT7,
CNOT9, CNP, COL12A1, COPA, COPB1, COPB2, COPG1, COPS7A, CPB2, CPD, CRACR2A, CRBN, CREBRF, CREM, CRYBG3, CSGALNACT2, CSMD1, CSNK1A1, CSNK1G1, CSNK1G3, CSPP1, CSRNP2, CTDP1, CTNNAL1, CTSL,
CUEDC1, CUL1, CUL4B, CUL5, CYB5R4, CYFIP1, CYLD, CYP1B1, CYRIB, DBI, DCAF12, DCBLD2, DCLK1, DCN, DCTN1, DDHD1, DDX39B, DDX3X, DDX46, DDX5, DDX55, DERL1, DERPC, DESI2, DGKI,
DGKZ, DGLUCY, DHCR24, DHX30, DIAPH1, DIDO1, DIP2C, DIS3, DIS3L, DKK3, DLC1, DLG1, DLG3, DLG4, DNAAF9, DNAJA1, DNAJB1, DNAJC1, DNAJC10, DNAJC13, DNAJC18, DNAJC2, DNAJC3, DNAJC8, DNAL4,
DNMT3A, DNTTIP2, DOCK1, DOCK4, DOCK5, DOCK9, DOK5, DPY19L1, DROSHA, DSP, DUSP1, DYNC1H1, DYNC1I1, DYNC1LI2, DYNC2H1, ECE1, ECT2, EDC4, EDEM1, EDIL3, EDNRA, EEF1G, EEF2, EGFR, EGLN1,
EGR1, EHBP1, EHBP1L1, EIF1B, EIF2A, EIF2AK1, EIF2AK3, EIF2AK4, EIF3A, EIF3B, EIF3H, EIF4G1, EIF4G2, EIF4G3, ELAC2, ELK3, ELMOD2, ENC1, ENSG00000167807, ENSG00000255508, ENSG00000256646, ENSG00000258461, ENSG00000259132, ENSG00000260342, ENSG00000266076,
ENSG00000267561, ENSG00000267699, ENSG00000272822, ENSG00000273217, ENSG00000273398, ENSG00000283321, ENSG00000284292, ENSG00000284946, ENSG00000284989, ENSG00000285238, ENSG00000285708, ENSG00000287856, ENSG00000288710, ENSG00000288725, ENSG00000289503, EPB41L1, EPHA10, EPHA3, EPHA4, EPHX1, EPN1, EPN2, EPN3, EPRS1, ERC1,
ERGIC3, ERLIN1, ERMARD, ERMP1, ESYT1, ESYT2, ETS1, EVI5, EXOC1, EXOC3, EXOC5, EXOC6, EXOC7, EXOSC10, FAM219A, FAM222B, FANCI, FAR1, FAT4, FBL, FBN1, FBXL20, FBXL7, FERRY3, FEZ1,
FHDC1, FHIP1B, FKBP4, FLII, FLNB, FLRT2, FMC1-LUC7L2, FMN1, FNDC3A, FNTB, FOSL2, FOXJ2, FOXK2, FOXP1, FOXP4, FOXRED2, FRAS1, FRS2, FRYL, FSTL1, FTO, FUBP3, FZD3, FZD8, GALK2,
GALNT1, GAPVD1, GARS1, GART, GAS2L3, GASK1B, GBE1, GCC2, GCN1, GEMIN4, GFM1, GGT1, GHITM, GIGYF2, GLB1, GLMN, GLO1, GLRA2, GLRX, GLRX3, GMEB2, GMNN, GNL1, GOLGA1, GOLGA4,
GOLGB1, GOSR1, GPBP1, GPD2, GPHN, GPM6B, GPR137B, GREB1, GRHL1, GRIA2, GRK2, GSC, GSK3B, GTF2B, GTF3C1, GUCY1A2, GYS1, H2AC21, HACD2, HACL1, HAPSTR1, HAT1, HAUS4, HBS1L, HEATR5B,
HECTD3, HECTD4, HECW1, HELZ, HERC2, HERC3, HERPUD1, HIPK2, HIPK3, HK1, HLA-DRA, HLTF, HMCN1, HMGCS1, HMOX1, HNRNPA1, HNRNPAB, HNRNPD, HNRNPDL, HNRNPR, HOMER1, HOOK1, HPS5, HS2ST1, HSDL2,
HSP90AB1, HSPA4, HSPH1, IBTK, ID3, IDE, IDH2, IDI1, IDS, IFT81, IGF1R, IL1A, IL6ST, ILF2, INO80, INO80C, INO80D, INPP4A, INPPL1, INTS8, IP6K1, IPO5, IPO7, IQCJ-SCHIP1, IQGAP1,
IQGAP3, IREB2, IRF2BPL, ITGA5, ITPR1, JADE1, JAG1, JPH4, KANK1, KANSL1, KANSL1L, KAT7, KCND3, KCNK10, KCTD10, KDM2B, KDM3A, KDM4A, KDM5A, KIAA1549L, KIDINS220, KIF14, KIF1A, KIF21A, KIF27,
KIF3C, KIF5A, KIF5B, KIF5C, KIFAP3, KLHL7, KLHL9, KMT2B, KMT2C, KMT2D, KNTC1, KPNA6, KRR1, KTN1, LACTB, LAMC1, LAMC2, LARP4, LARS1, LCA5L, LCP1, LDLR, LEMD3, LGMN, LIG4,
LIMK1, LMBR1, LMBRD1, LMNA, LNPEP, LNX1, LONRF2, LOX, LOXL1, LRBA, LRFN5, LRP6, LRRC1, LRRTM4, LSG1, LSM12, LTAP1, LTN1, LUC7L2, LZIC, MACROH2A1, MADD, MAEA, MAF1, MAGED1,
MAIP1, MANBAL, MAP2K1, MAP3K2, MAP3K6, MAP4K3, MAPK14, MAPK1IP1L, MAPK9, MARCHF3, MARCKS, MAST3, MAST4, MAT2A, MAT2B, MBIP, MBNL1, MBP, MCM6, MDC1, MDH1, MECOM, MED13, MED23, MELK,
MFGE8, MFN1, MGLL, MIA2, MIA3, MICAL3, MICU3, MIDN, MKLN1, MMD, MMP14, MMP2, MMS22L, MON2, MORF4L1, MOSPD2, MPDZ, MPI, MPRIP, MRGBP, MRPL22, MRPL4, MRPL40, MRPL52, MRPS10,
MRPS26, MRS2, MTCL1, MTR, MXD1, MYC, MYCBP2, MYH10, MYH11, MYH9, MYO10, MYO16, MYO1D, MYO6, MYO9A, MYO9B, N4BP2, NAA15, NAPA, NAV1, NBAS, NCAM1, NCAPD2, NCAPG2, NCK2,
NCOA2, NDST1, NDUFV1, NEDD4, NEDD4L, NEDD9, NEGR1, NET1, NFAT5, NFIA, NFIB, NFKB2, NFYC, NIN, NISCH, NME1-NME2, NME2, NNT, NOCT, NOL4, NOL6, NOM1, NOP14, NOTCH2, NPEPPS,
NPLOC4, NR2C2, NR2E1, NR4A3, NRDC, NRIP1, NRXN2, NTNG2, NUDT2, NUDT21, NUMBL, NUP107, NUP160, NUP188, NUP93, OAZ1, OBI1, OCRL, ODF2, OPA1, OSBP, OSBPL11, OSBPL2, OSBPL6, OSBPL8,
OTUD1, OXR1, OXSR1, PABPC1, PABPC3, PAFAH1B1, PAFAH1B2, PAK2, PALM2AKAP2, PANK2, PANK3, PARP6, PATL1, PBDC1, PBX1, PC, PCCA, PCDH17, PCDHB4, PCDHGA2, PCNA, PCNX1, PCYT2, PDCD2L, PDE4DIP,
PDHA1, PDIK1L, PDLIM5, PEA15, PEAK1, PEDS1-UBE2V1, PGAP1, PGM1, PGM2L1, PHF14, PHIP, PHLDB2, PHTF2, PHYHIPL, PIAS4, PIK3C3, PIK3CB, PIK3R1, PIP4K2B, PIP5K1B, PITPNA, PJA2, PKIA, PKN2, PLCB1,
PLEKHA3, PLEKHB2, PLOD2, PLTP, PLXNA3, PLXNC1, PMPCA, PODXL, POGZ, POLA1, POLR2B, PPIL1, PPIL4, PPL, PPM1G, PPM1L, PPP1R12A, PPP1R2, PPP1R3F, PPP2R2A, PPP2R3A, PPP2R3C, PPP2R5A, PPP2R5E, PPP4R2,
PPP4R3A, PPP6C, PPP6R2, PPRC1, PPT1, PRAG1, PRDM8, PRELID3B, PRKACB, PRKAR1A, PRKCA, PRKDC, PRMT7, PRPF19, PRPF38B, PRPF40A, PRPF8, PSMA2, PSMB1, PSMB3, PSMC3, PSMC5, PSMD8, PSME1, PTPN13,
PTPN23, PTPN9, PTPRF, PTPRG, PTPRN2, PTPRO, PTPRZ1, PTX3, PUM2, PUS7, PWWP2A, PWWP3A, PYGB, RAB18, RAB2A, RAB3B, RAB3C, RAB3GAP1, RAB3IP, RAB5B, RAB9A, RABL6, RAD21, RAD54L2, RAE1,
RAI1, RALGAPA2, RALGAPB, RALGPS2, RANBP6, RANGAP1, RAP1A, RAP1B, RAPGEF6, RAPH1, RASA1, RASAL2, RASGEF1B, RB1CC1, RBBP4, RBFA, RBM17, RBM23, RBM28, RBM33, RC3H2, RCL1, RCN2, RCOR3, REPS2,
RERE, RET, REXO2, RFX7, RGMB, RGPD5, RGPD6, RGPD8, RHOB, RHOV, RICTOR, RIF1, RIMS1, RIMS2, RMDN3, RMND1, RNF113A, RNF141, RNF146, RNF169, RNF2, RNF20, RNF213, RNF216, RNH1,
ROBO1, ROBO2, ROCK2, RORA, RPAP3, RPF1, RPL41, RPN2, RRBP1, RRM1, RRP36, RSPH3, RSRC1, RTF1, RUNDC1, RYBP, RYR2, SACK1H, SARS1, SART3, SBF2, SCAMP1, SCG3, SCHIP1, SCP2,
SCRN1, SCYL1, SDAD1, SDC1, SDC2, SDF4, SEC22A, SEC24D, SEC31A, SELENOS, SELENOW, SENP6, SEPTIN10, SEPTIN11, SEPTIN4, SERBP1, SERPINE2, SETD2, SETDB1, SETX, SF3B2, SF3B3, SFMBT1, SFPQ, SGMS2,
SH2B1, SH2B3, SHC3, SHH, SIAH1, SIPA1L1, SIX1, SKIL, SLC27A4, SLC30A1, SLC31A1, SLC38A1, SLC39A10, SLC39A6, SLC44A1, SLC5A3, SLC5A6, SLFNL1, SLITRK5, SMAD4, SMAD5, SMARCA4, SMC1A, SMC4, SMG1,
SNIP1, SNRPD1, SNX13, SOCS3, SOCS5, SON, SORL1, SOX6, SPAG9, SPECC1L, SPECC1L-ADORA2A, SPEN, SPG21, SPG7, SPOCK1, SPOP, SPTAN1, SPTBN1, SPTBN2, SPTLC2, SQSTM1, SRP68, SRRM1, SRSF1, SSX2IP,
ST6GALNAC2, ST7L, STAG1, STAMBP, STARD10, STAT1, STAT4, STAU1, STIP1, STK3, STK38, STX16, STX16-NPEPL1, STX5, STXBP1, STXBP5L, SUB1, SUGP1, SUGT1, SUPT16H, SUPT6H, SUZ12, SYNC, SYNE1, SYNE2,
SYNJ1, SYNRG, SYT14, SYTL1, TACC1, TADA1, TAF13, TARBP1, TASOR, TBC1D1, TBC1D14, TBK1, TCEAL9, TCERG1, TCOF1, TDRD7, TENM3, TFG, THAP11, THBS2, THG1L, THSD7B, TIA1, TIAL1, TIMELESS,
TIMP2, TJP1, TKFC, TLE4, TM9SF2, TMED5, TMED7, TMED8, TMEM132B, TMEM50B, TMEM87B, TMF1, TMOD1, TMOD2, TMOD3, TMPO, TMTC4, TNRC6C, TOM1L1, TOM1L2, TOP1, TOP2A, TOP2B, TOR1AIP1, TP53RK,
TPGS2, TPM4, TPR, TPT1, TRADD, TRIM33, TRIM37, TRIM44, TRIP11, TRIP13, TRMT1L, TRPM7, TRPT1, TRRAP, TSG101, TSLIG3A, TSPYL4, TSR1, TTC3, TTC7B, TTN, TUBGCP2, TUBGCP6, TUFM, TUT7,
TWSG1, TXNDC5, U2SURP, UACA, UBA6, UBE2O, UBE2V2, UBL7, UBR3, UBTD2, UHMK1, UNC80, UNG, USP14, USP15, USP16, USP19, USP27X, USP37, USP47, USP9X, UTP14A, UTP20, UTRN, VAMP1,
VAMP7, VAMP8, VDAC3, VKORC1L1, VPS11, VPS26A, VPS39, VPS45, VPS50, VPS54, VTA1, WAPL, WASF2, WASHC2A, WASHC4, WBP11, WDFY3, WDR26, WDR37, WNK1, XPO5, XPO7, XPR1, XRN1, YARS1,
YIPF6, ZBED6, ZBTB4, ZBTB48, ZC2HC1A, ZC3H11A, ZC3H12C, ZC3H7A, ZDBF2, ZDHHC18, ZDHHC6, ZFAND3, ZFAND6, ZFHX3, ZFHX4, ZFX, ZHX3, ZMAT2, ZMYM4, ZNF10, ZNF148, ZNF160, ZNF280D, ZNF503, ZNF540,
ZNF598, ZNF615, ZNF644, ZNF799, ZPR1, ZRANB1, ZXDC

Targets supported by HITS-CLIP, Microarrays (1):
HMGB2

Targets supported by HITS-CLIP, PAR-CLIP (99):
- SPART (spartin)
- MACF1 (microtubule actin crosslinking factor 1)
- SESN3 (sestrin 3)
- MLLT10 (MLLT10 histone lysine methyltransferase DOT1L cofactor)
- LDB1 (LIM domain binding 1)
- DDX31 (DEAD-box helicase 31)
- UGP2 (UDP-glucose pyrophosphorylase 2)
- MYO5A (myosin VA)
- COL1A1 (collagen type I alpha 1 chain)
- CENPI (centromere protein I)
- PICALM (phosphatidylinositol binding clathrin assembly protein)
- AKAP9 (A-kinase anchoring protein 9)
- GNL3 (G protein nucleolar 3)
- PKM (pyruvate kinase M1/2)
- CDK12 (cyclin dependent kinase 12)
- SNRPD3 (small nuclear ribonucleoprotein D3 polypeptide)
- RBM39 (RNA binding motif protein 39)
- DST (dystonin)
- MTHFD2 (methylenetetrahydrofolate dehydrogenase (NADP+ dependent) 2, methenyltetrahydrofolate cyclohydrolase)
- MYO1B (myosin IB)
- ZMYM2 (zinc finger MYM-type containing 2)
- ELOVL5 (ELOVL fatty acid elongase 5)
- CETN3 (centrin 3)
- CCNT2 (cyclin T2)
- FRY (FRY microtubule binding protein)
- RUBCN (rubicon autophagy regulator)
- PRRC2C (proline rich coiled-coil 2C)
- EFCAB14 (EF-hand calcium binding domain 14)
- TAOK1 (TAO kinase 1)
- SMC3 (structural maintenance of chromosomes 3)
- CNOT6 (CCR4-NOT transcription complex subunit 6)
- MRPS9 (mitochondrial ribosomal protein S9)
- EPC2 (enhancer of polycomb 2)
- ENO1 (enolase 1)
- CTCF (CCCTC-binding factor)
- AP1G1 (adaptor related protein complex 1 subunit gamma 1)
- HSPA8 (heat shock protein family A (Hsp70) member 8)
- SF3B1 (splicing factor 3b subunit 1)
- SEC24C (SEC24 homolog C, COPII component)
- CHD9 (chromodomain helicase DNA binding protein 9)
- NSD1 (nuclear receptor binding SET domain protein 1)
- RPL8 (ribosomal protein L8)
- GRPEL1 (GrpE like 1, mitochondrial)
- ATL2 (atlastin GTPase 2)
- ZSCAN29 (zinc finger and SCAN domain containing 29)
- NCOA6 (nuclear receptor coactivator 6)
- DDX6 (DEAD-box helicase 6)
- ERBIN (erbb2 interacting protein)
- POSTN (periostin)
- HECTD1 (HECT domain E3 ubiquitin protein ligase 1)
- G3BP2 (G3BP stress granule assembly factor 2)
- HNRNPA2B1 (heterogeneous nuclear ribonucleoprotein A2/B1)
- TET2 (tet methylcytosine dioxygenase 2)
- PPP3R1 (protein phosphatase 3 regulatory subunit B, alpha)
- CCNT1 (cyclin T1)
- UBE2G1 (ubiquitin conjugating enzyme E2 G1)
- LARP4B (La ribonucleoprotein 4B)
- ATXN2L (ataxin 2 like)
- RC3H1 (ring finger and CCCH-type domains 1)
- XPO1 (exportin 1)
- KLF11 (KLF transcription factor 11)
- ISCU (iron-sulfur cluster assembly enzyme)
- PDE8B (phosphodiesterase 8B)
- LARP1 (La ribonucleoprotein 1, translational regulator)
- ASCC3 (activating signal cointegrator 1 complex subunit 3)
- UBA1 (ubiquitin like modifier activating enzyme 1)
- PAPOLA (poly(A) polymerase alpha)
- BTF3L4 (basic transcription factor 3 like 4)
- KLF6 (KLF transcription factor 6)
- ANKRD17 (ankyrin repeat domain 17)
- NUFIP2 (nuclear FMR1 interacting protein 2)
- EIF2B4 (eukaryotic translation initiation factor 2B subunit delta)
- ATP5F1B (ATP synthase F1 subunit beta)
- RABGAP1 (RAB GTPase activating protein 1)
- ABCA2 (ATP binding cassette subfamily A member 2)
- NR3C1 (nuclear receptor subfamily 3 group C member 1)
- KIF23 (kinesin family member 23)
- COPS3 (COP9 signalosome subunit 3)
- ASB6 (ankyrin repeat and SOCS box containing 6)
- DDX21 (DExD-box helicase 21)
- TRAIP (TRAF interacting protein)
- KMT2A (lysine methyltransferase 2A)
- DYNLL1 (dynein light chain LC8-type 1)
- CNBP (CCHC-type zinc finger nucleic acid binding protein)
- SH3BP5 (SH3 domain binding protein 5)
- HIF1A (hypoxia inducible factor 1 subunit alpha)
- TNPO1 (transportin 1)
- PRC1 (protein regulator of cytokinesis 1)
- PIK3AP1 (phosphoinositide-3-kinase adaptor protein 1)
- ZFAND5 (zinc finger AN1-type containing 5)
- ITGAV (integrin subunit alpha V)
- RANBP2 (RAN binding protein 2)
- QSER1 (glutamine and serine rich 1)
- RBM12 (RNA binding motif protein 12)
- TPP2 (tripeptidyl peptidase 2)
- UBR4 (ubiquitin protein ligase E3 component n-recognin 4)
- ADNP (activity dependent neuroprotector homeobox)
- MEF2A (myocyte enhancer factor 2A)
- H1-3 (H1.3 linker histone, cluster member)

Targets supported by HITS-CLIP, qCLASH (6):
- FN1 (fibronectin 1)
- MAP1B (microtubule associated protein 1B)
- PLCG1 (phospholipase C gamma 1)
- PTTG1IP (PTTG1 interacting protein)
- TERF1 (telomeric repeat binding factor 1)
- YTHDC2 (YTH N6-methyladenosine RNA binding protein C2)

Targets supported by Luciferase Reporter Assay (3):
BDNF, HTR2C, MAOA

Targets supported by Luciferase Reporter Assay, Microarrays, PAR-CLIP (1):
RGS2

Targets supported by Microarrays (8):
HNRNPA3 CHGA DOK4 NHP2 SLC35D3 RFXANK ASCL1 NPTX2

Targets supported by PAR-CLIP (440):
AARS1, ABCB8, ABCF3, ACACA, ACBD5, ACTA1, ACTB, ADPGK, AFAP1, AFF1, AFG2B, AFTPH, AHDC1, AKAP1, AKAP4, ALDH1A3, AMDHD1, ANXA3, API5, APLP2, ARHGAP25, ARHGAP5, ARHGEF18, ARHGEF19, ARL13B,
ARPC5, ASNS, ASPH, ATP1B1, ATP5PO, ATP6V0D2, B3GAT3, B4GALT1, BAX, BCAT2, BCL2, BCL2L1, BHLHE40, BMP2, BNC2, BNIP2, BRCA2, BTG1, BTG2, BTK, BUB3, C2CD2L, CACNA1I, CACNB1, CAMK4,
CARHSP1, CASD1, CCDC117, CCDC62, CCHCR1, CCNA2, CCNG1, CCNYL1, CD46, CDC25A, CDC34, CDC42EP3, CDCA4, CDH17, CDK6, CDV3, CEBPB, CEBPG, CECR2, CENPE, CEP131, CEP78, CFLAR, CHEK2, CHORDC1,
CHTOP, CIB2, CKAP5, CLCC1, CLTA, CLUH, CMIP, CNPY3, COASY, COBL, COG2, CPEB3, CRK, CSDE1, CSNK1E, CSTF1, CTDSP1, CTDSPL2, CTSC, CYTH1, DAP3, DCP2, DDB2, DDX23, DDX3Y,
DDX50, DDX52, DEF6, DFFA, DHCR7, DHX8, DKK1, DLAT, DLGAP2, DNAH9, DNAJB12, DOLK, DPP4, DPY30, DRG1, DSTN, DUSP10, DYNLL2, ECHDC1, EEF1E1, ELAVL3, EMC9, EMILIN2, ENPP5, EP300,
EPM2AIP1, EPS8, ERI1, ESPL1, ETS2, EXOC4, EZR, FAM120C, FAM20B, FARP1, FASTKD5, FBXO24, FEM1C, FHIP1A, FKBP3, FNTA, FOS, FOXN2, FOXP2, FOXR2, FRMPD4, FSCN1, FYCO1, G2E3, GABRR3,
GAS7, GATAD2B, GDAP2, GJC1, GNA13, GNAS, GNB1, GOLGA3, GOSR2, GPRC5C, GSPT2, GSTA4, GTPBP4, GTSE1, GXYLT1, GZMH, H2AC11, H4C14, H4C15, H4C8, HERC4, HGS, HINT1, HIP1, HIVEP1,
HM13, HMBOX1, HNF4G, HNRNPUL1, HSPA1B, IDH3A, IFT43, IGSF9, IMMT, IPO8, IRF2BP2, ISM2, ITSN2, IVNS1ABP, JRKL, KCNK1, KCNN3, KCTD7, KDM5C, KDM6B, KIRREL1, KLC2, KLF10, KLF5, KPNA3,
KPNB1, LAPTM4A, LBR, LEPROTL1, LHX4, LOC112694756, LOC128125822, LONRF1, LSM8, LTBR, LY75, LYPD6, MAN1A1, MAP3K21, MAPRE1, MAPRE2, MARCHF5, MCL1, MCM8, MCRS1, MDM2, MEF2C, MEST, METTL3, MFN2,
MGAT4B, MKNK2, MLH1, MRPL19, MRPL3, MRPS17, MSANTD2, MSI2, MT-ATP6, MT-ND1, MT-ND4, MUC16, MYO7B, NACA, NADK2, NALCN, NARS1, NCBP2, NCF2, NDUFS2, NFASC, NFKBIA, NFKBIL1, NFXL1, NGRN,
NIF3L1, NKX2-3, NMT1, NNMT, NOP9, NPM1, NR1D1, NSD2, NSD3, NUDCD1, NUDT4, NUMA1, NUP205, NUP42, NUSAP1, NXF1, OCA2, OR56A5, OSGEPL1, PABPC4, PACRGL, PAICS, PALM2, PCBD2, PCBP1,
PCMT1, PDPK1, PEDS1, PER1, PI4KB, PITPNB, PIWIL1, PLA1A, PLAG1, PLIN3, PLK2, PMPCB, PNPLA2, PNRC1, POGLUT2, POMT2, PPIB, PPP1R35, PRAME, PRDX3, PRIM2, PRKCB, PRKD3, PTCD3, PTPN14,
PURA, QRICH1, QRICH2, RAB11A, RAB21, RASA2, RBL1, RBM10, RBM27, RBPJ, RGS16, RIC8B, RIMOC1, RIOX1, RIPOR2, RNF26, RPL37, RPS24, RPS6KA6, RPUSD4, RSBN1L, RSL1D1, RTF2, RUSC1, RYR1,
S1PR1, SAMD9L, SAR1B, SASH1, SCCPDH, SCRIB, SENP1, SGPL1, SKA3, SKP1, SLC10A7, SLC48A1, SLC7A8, SLIRP, SNHG32, SNRNP200, SNRPB2, SNX16, SNX17, SOCS4, SPOPL, SPRED1, SRC, SRFBP1, SRGAP2,
SS18, ST6GAL2, STAT3, STK35, STMN1, STOM, SUV39H1, SYNJ2, TAF1L, TAF4B, TARDBP, TAX1BP1, TBC1D17, TCAF1, TENT2, TET3, TGFBRAP1, THY1, TIMM44, TKT, TMCC1, TMEM108, TMEM196, TMEM222, TMEM242,
TMEM267, TMEM41A, TMEM41B, TNFSF14, TNIK, TNKS2, TNPO2, TNRC6B, TRAF3, TRAF5, TRAK1, TRIL, TRIM63, TRIM67, TRIP12, TRIT1, TRPM4, TRPM8, TSC22D3, TTC16, TUB, TUBA1C, TVP23A, TXNIP, TYK2,
UBE2I, UBE3A, UBN1, UBXN2B, UGT1A1, UPF1, UPF3B, UPP2, URB2, USP35, USP42, UXT, VIM, WDCP, WDR82, WTAP, XRCC6, YAP1, YEATS2, YES1, YTHDF3, YY1, ZBTB38, ZBTB7B, ZC3H12A,
ZC3H14, ZDHHC21, ZFP36L1, ZNF195, ZNF226, ZNF317, ZNF367, ZNF41, ZNF430, ZNF462, ZNF557, ZNF587B, ZNF608, ZNF703, ZNFX1

Targets supported by PAR-CLIP, qCLASH (2):
- SUPT4H1 (SPT4 homolog, DSIF elongation factor subunit)
- SHMT2 (serine hydroxymethyltransferase 2)

Targets supported by qCLASH (7):
ZFPM1 OTUD6B SMN1 MT-CO1 DNM2 YWHAG STX18

microRNA: hsa-miR-22-5p
